Organism: Homo sapiens
Source: miEAA, miRPathDB GO Biological process mature

microRNAs (4):
hsa-miR-155-5p hsa-miR-15b-5p hsa-miR-205-5p hsa-miR-103a-3p

microRNA set: phosphatidylinositol dephosphorylation
